# Utx (Utx histone demethylase)

Organism: Drosophila melanogaster
Source: ChIP-Atlas target genes
Method: ChIP-seq peaks within 1 kb of the transcription start site, averaged over public experiments; at most 1,000 genes are listed

Genes ranked by mean peak score (1000):
CG12581, CG42324, CG32267, CG14971, JYalpha, CG17698, zpg, Rexo5, CG10139, vap, CG12698, Vsx2, ph-p, CG34462, TfIIFbeta, fsd, alpha-Man-IIb, Pex13, nsl1, c(3)G, Acyp2, CG13707, ph-d, CG13045, Rcc1,
peo, CG12744, ORY, CG17065, SMC5, CRIF, Rab35, tou, kraken, CG4291, Rabex-5, pyd, trh, Gr97a, CG5521, scny, Ctr9, Nt5a, Ugt316A1, Sfxn2, Sec61gamma, CG12237, yin, CG2930, yem,
Ctl2, wake, CG4733, Nedd4, pns, CG12091, CG3857, CG3587, ap, temp, CG3071, Socs36E, CG17681, lqfR, CG13850, Ugt303B2, P58IPK, wapl, trr, Pgant3, l(3)mbn, srp, prod, Mapmodulin, Naus,
oc, crm, CG6254, CG33453, pnr, wde, mRpL11, HtrA2, CG12935, Su(var)2-HP2, Sec61beta, msl-1, CG11601, CG10336, Ddrgk1, alpha-Man-Ib, Pdhb, VhaPPA1-1, Ten-m, Vsx1, Gycalpha99B, CG7582, Targ2, Srp54k, Gen,
mRpL16, CG13454, FAM21, CG11180, aux, CG31516, dup, SRPK, Hers, xit, Nf-YC, E5, CG10274, zfh2, RpS26, CG7639, Tapdelta, Np, moody, Lim1, bi, Adss, CG9436, CG5541, grsm,
Spc25, Etfb, CG7789, Su(H), CIAPIN1, CG17544, CG4459, zf30C, cl, CG7382, tko, nub, CASK, Hcs, HDAC3, CG45100, Girdin, MnM, Sf3a1, Irc, rdx, CG3061, rno, mri, l(2)k10201,
Non1, CG31523, RpL35, Rab18, Polr2J, CG15141, KrT95D, spas, Miro, tun, CG8249, stck, Gyf, beta'COP, CG9302, RhoGEF3, vari, CG9328, Abca3, eIF3b, Patronin, brwl, Sox14, CSN4, CG8726,
Rassf, CenB1A, kay, disco, CG11899, Ptx1, Moca-cyp, Gfat2, Cpsf160, Asx, TM4SF, Ythdc1, CG12010, ATPsynO, CG31974, CG11454, osa, smg, Mis12, CG9953, CG5087, CG6766, atl, Wsck, CG10098,
Alh, wdn, Prp39, step, CG1416, jvl, eff, EMC10, HisRS, Bx, coro, net, ScpX, CG17597, NSD, BOD1, barc, Aef1, Mms19, Kat60, PGAP2, Clp, spir, salm, Sec5,
Cog3, CG33307, hth, tna, sud1, PIG-S, CG11168, Sac1, Psf1, CG32318, Rich, Ddx1, lectin-22C, Su(dx), mts, Rack1, CG3744, CG31381, CG11089, Trp1, tara, sdt, opm, dob, CG31729,
spz, Ada2b, CG7139, cold, Ipk2, crol, velo, Vsp37A, Spt3, DCAF12, spdi, CG13365, mRpL43, CG30183, Gyc76C, CG42637, trc, RpL23A, CG32221, CG2924, CG8405, Sfmbt, CG5439, CG43925, Rbsn-5,
PAPLA1, Shark, CG43273, Kaz, Arms, otp, CG32816, Pgk, Df31, Coq8, CG43658, trbl, CG42329, frtz, THADA, Hnf4, CG7737, mAcon1, CG43346, CG43345, su(Hw), Polr2I, Sec61alpha, Daxx, CG15024,
ninaG, Ssl1, Chro, CG5708, Sptz, Srlp, Aos1, Uba1, btd, Dpit47, Adf1, Kpc2, hrg, Karybeta3, CG3223, CG11052, qm, Srp19, Pp1-87B, NANS, CG14834, sol, lin, Pgi, CG14561,
tweek, osi, Usp5, BtbVII, hppy, RpS28a, Mgat2, Cpr47Ea, Axn, tai, Wdr59, Sirt2, CG4360, Glyp, Sam-S, Pfrx, mod(mdg4), Dyrk2, CG11596, Oatp30B, CG14100, tapas, mip40, Tab2, Nup62,
CG7997, CG1271, Hsp70Ba, rept, mRpL21, Pde11, H15, CG34299, Polr2H, CG11247, shn, Sec8, GPHR, CG42391, CG11807, RpS21, CG3104, Tpc1, Tfb5, SelT, Rtnl1, CG31917, RhoU, Naxe, lola,
Vps45, CG9393, Sqor, brat, CG11151, Elp1, Csk, rempA, Tspo, shps, Tango11, LBR, CG43711, CG12134, CG7049, Nnp-1, Grx3, LRR, Coq9, CG30496, Trl, Pcif1, mub, CG6610, CG13295,
yrt, CG17107, CG11964, RpS29, mab-21, Sarm, PNPase, Gprk2, Spn88Eb, Mau2, mRpS31, hzg, Scgbeta, CG17202, grn, beag, Rap1, CG7546, Ada, pelo, hoip, cmet, cana, CG9062, CG13220,
ppk8, mura, RnpS1, yki, lbe, Pitslre, Gpat4, CG4042, sli, E(var)3-9, CG11975, RanGAP, Hs2st, Not1, Nt5c, Tlk, lok, barr, l(2)37Cd, l(2)37Cb, Mtl, CG5611, TER94, Ubc6, nito,
Septin5, swm, CG34125, Ctu2, sowah, Galphaq, CG45086, CG32301, UbcE2M, Dhps, CG32037, ush, PCNA2, CG10366, LysB, mRpL53, CG33155, AGO1, Gbeta13F, CG13445, Rpt6, ntc, IntS10, CG32264, ftz-f1,
unc-45, CG11035, Trm7-32, CG18213, CG11857, Sar1, Rpn13, CtsL1, eca, eEF2, CG32939, CG18542, unc-5, CIA30, CG7601, CG11858, Kdsr, nclb, CG30016, CG30015, Mtr4, CG7881, Jupiter, CG14710, Lar,
en, NK7.1, CG2519, sac, Cdc23, CG31683, CG18858, CG11608, Taf7, EMC1, CG10038, Fkbp59, CG11629, mtgo, unc-4, Prosalpha1, Prosalpha1R, CG12822, Atg10, CG4619, Arglu1, Datp, KLHL18, GCC185, Hexo2,
Fuca, CG11714, dachs, CheA29a, Kpc1, CG42542, bmm, Tdrd3, Galphai, loco, CG14450, CG11367, CG9331, CG18766, Maf1, spict, Cpr47Ee, CG5776, mRpS26, CG40045, CG13698, gsb, IleRS, Hem, CG6966,
eIF3m, CG8323, CG32452, ArfGAP3, egl, Bulli, CG10147, p24-2, nej, Unc-115b, tsu, Pgm2a, Zif, CG9727, Tom7, CG8229, CG33199, ro, T48, CG6891, CG32486, CCKLR-17D3, toc, path, Shrm,
CG33465, Der-1, disco-r, l(3)80Fg, pnt, CG33626, CG30050, pre-mod(mdg4)-Y, pre-mod(mdg4)-X, pre-mod(mdg4)-W, pre-mod(mdg4)-V, pre-mod(mdg4)-U, pre-mod(mdg4)-E, pre-mod(mdg4)-C, pre-mod(mdg4)-AE, pre-mod(mdg4)-AD, pre-mod(mdg4)-AB, dco, bel, CG44085, Nmd3, CG17776, dnt, Vps20, DPCoAC,
CG5180, CG30349, CG13086, CCT8, lobo, inv, Sox21b, SLIRP2, RPA1, Mkk4, Mcm2, CG9175, CG3655, Lrr47, Fibp, Fatp1, Deaf1, MFS10, Cth, SP1173, abd-A, Pisd, Atg6, TrpRS-m, pzg,
CG12974, rdog, Hph, Atox1, ema, Usp7, SP, Noa36, Hrb98DE, CG4645, Brms1, CG10177, psq, Ric, Nepl20, Nepl19, Asph, CrebB, IM18, Eglp1, CG43209, CG10332, opa, RFeSP, nesd,
Taf13, l(3)73Ah, Polr1D, bc10, CG32163, CG6933, CG17145, CG13901, CG13887, Fbl6, CG3156, CG18273, l(2)k14505, jigr1, fray, CG7694, CG33170, CG33169, sty, wdb, pins, Trx2, Fem-1, ncm, CG2794,
uncNacbeta, blanks, asrij, YME1L, Rpn1, CG18853, meigo, RapGAP1, Sik2, Jasper, CG8128, CG15528, CG31687, CG31021, CG2246, rswl, Prp19, CG3894, CG12848, Peritrophin-A, PlexB, COX7AL2, fru, elm, MED27,
stl, CycB, CG32440, CG1582, CG15208, Vha55, Snx3, MED23, Gmer, mys, fs(1)h, Aldh, CG17712, CG17648, eIF2Bbeta, Ugalt, CG7987, Sirup, Prosalpha7, Fatp3, CG7227, CG1671, Trm1, CG5446, GATAd,
CstF64, CG31224, Ubc2, RpL41, NaCP60E, Dr, Abcd3, Optix, CG6465, l(2)gd1, Reps, Usp8, Trm7-34, qtc, disp, Rpn11, Lac, ECSIT, CG32117, CG12520, CG4297, jagn, Obp56b, CG7914, CG1827,
CG14194, His4:CG33909, His4:CG33905, His4:CG33903, His4:CG33901, His4:CG33889, His4:CG33887, His4:CG33885, His4:CG33883, His4:CG31611, His3:CG33866, His3:CG33863, His3:CG33860, His3:CG33857, His3:CG33854, His3:CG33851, His3:CG33848, His3:CG33845, His3:CG33842, His3:CG33839, His3:CG33836, His3:CG33833, His3:CG33815, His3:CG33812, His3:CG33809,
His3:CG33806, His3:CG33803, His3:CG31613, Prps, Tob, Pde8, Unc50, CG8043, CG11755, tws, bab2, Karl, smash, Npc2a, Got2, CG15118, CG15111, 14-3-3zeta, CG3548, ATPsynF, Ip6k, CG8507, CG12945, Cyp309a1, Non2,
Mrtf, CG9410, CG15908, CG18549, svp, lolal, betaTub56D, Sesn, Mks1, Dfd, CG7744, CG46429, CG42671, mdu, CG13398, Akap200, aop, amon, Sgt1, cer, SdhA, DIP-alpha, CG31601, mrj, Irk3,
Upf3, CG9988, CG17658, CG10011, mld, Polr2A, CG11699, CG4686, CG4572, PIG-C, Dpm2, CG12016, Gp150, ERR, Atg18a, sw, Spn28Db, Nepl8, BubR1, Rilpl, Cnx99A, lawc, CG15011, CG1309, Eip74EF,
Vps33B, SMC1, Hsp68, Fur1, CG14322, mdy, XRCC1, CG9705, CG3309, mus302, CSN6, Arl4, msi, mms4, Nop10, spn-A, Rpp14b, Rpp14a, CG7950, CG33229, MrgBP, Ggamma1, wda, Utx, Pex11c,
M6, Glg1, gce, CG6330, ps, lost, CG9853, ITP, Akt, hng2, CG9839, robo1, Ube4B, CG13248, Tat, Shc, mbm, Polr2F, CG11555, neur, mRpL44, Ste12DOR, Snr1, CG9304, lab,
Uvrag, NAT1, Drep4, Yeti, mahj, PTP-ER, Glo1, l(3)07882, SF1, Dph1, CG11044, CG8861, pds5, Rrp40, Mppe, Eno, CG31937, LeuRS-m, Hsp70Bc, Dhc64C, CG4259, CG42507, tsh, Drp1, bol,
His3:CG33830, His3:CG33827, His3:CG33824, His3:CG33821, His3:CG33818, Dhpr, SamDC, Reg-5, mxt, CG8306, CG11927, DEF8, Gyg, CG8635, CG44245, Clamp, ZnT86D, RpL34b, CG8132, Snap29, CG5554, CG8036, eIF4A, Svil, Fbxo42,
CG3045, Spf45, udd, Cul4, Prtl99C, Hsp70Bb, Atg16, pk, bcn92, CG7798, sm, mam, RN-tre, Patr-1, bdwf, spi, msb1l, Rop, Ras64B, rho-6, mor, Nurf-38, Hel89B, CG11414, l(3)psg2,
dgo, Prosbeta5, CG7900, CG43844, mrt, Snoo, GluProRS, TP53INP, CG7231, AP-1sigma, Gdap2, Top2, CG12236, CG10026, Reg-2, Mhcl, TfIIEbeta, CG13896, skd, imd, alc, Hsp83, Dp1, CG14965, twin
